Organism: Nakaseomyces glabratus CBS 138
Source: Gene Ontology annotations
Aspect: cellular component
Evidence codes: IGI genetic interaction; ISS sequence or structural similarity

Genes annotated directly (1):
- CBF3D: part of, IGI with SGD:S000004778 PMID:10398347; ISS PMID:10398347

GO term: CBF3 complex
A multisubunit protein complex that binds to centromeric DNA and initiates kinetochore assembly. In yeast, this complex consists of four subunits, namely Ctf13p, Skp1p, Cep3p and Cbf2p.
Identifier: GO:0031518
Parent terms: is a nuclear protein-containing complex; part of chromosome, centromeric region
